HES6 (hes family bHLH transcription factor 6)
Homo sapiens, ChEA3 tissue library, other lower GI

Content: genes co-expressed with the factor in samples of this tissue

Co-expressed genes (300):
SLC25A10 CRACR2B C22orf15 GAS2L2 CALML4 ARRDC1 SLC25A1 DEGS2 RABL6 TUBB4B RABEP2 JTB DUS1L C21orf58 CFAP126 FBXL8 ADAM15 MBD3 FAAH MMAB PPM1G ERLN CHTF18 DNALI1 RSPH1
SPOUT1 NPDC1 PKP3 RASSF7 MAP2K2 SULT2B1 CAPSL DERL3 HID1 CFAP144 RP11-972K6.1 DACT2 RP4-620F22.3 RP11-393M18.5 OR6V1 TRAP1 SDF2L1 AC117947.1 IDH2 CCNO MPST HDHD3 ICAM2 RIIAD1 ARFIP2
ARPC1A THEM6 CHAF1A RP11-263K19.8 TELO2 SEMA3F CRB3 WFDC2 PRELID1 MIDN LYPLA2 CC2D1A EBP SYNGR2 SCRN2 COX5A CFAP45 STAP2 CTC-505O3.1 CUEDC1 LLGL2 DNAI2 PPP4C CARS2 LRRC46
RUVBL2 FAM174B AUP1 KRT19 TIPE1 KAZALD1 TEKT1 CIMIP1 CIMAP3 PRR15 HOATZ RALY ZNF282 MSX1 SLC38A10 DNM2 MAP2K3 SAXO4 NAPRT SIRT7 TEKT2 PLEKHB1 MORN2 DTX2 PIGQ
CORO1B UQCRC1 MORN5 AP1M2 CIBAR2 PSENEN MFSD2A DNAI1 TESK1 ECI1 AGPAT2 PPP1R1B CCDC78 CFAP276 SPA17 XAB2 ALDH16A1 CYC1 CSNK1D SPDEF ANKMY1 RP11-430C1.2 PELP1 PCYT2 TMEM190
FBF1 KCNG1 OR1C1 POLRMT OR13G1 DYNC2I2 TCOF1 GP2 DKC1 THOP1 SLC39A4 TCF7 EIF3C RAB25 RPL12P21 SMARCA4 KIAA2013 SPHK2 KRTCAP3 SPAG8 HMG20B SLC12A9 RSPH9 ID3 DRC12
DECR2 DMKN KRT18P64 AIFM1 ENDOG HMGB3P5 TPPP3 PKMYT1 DRC3 STRA13 SLC41A3 TNFSF13 CFAP100 TEKT4 SPATA33 ZMYND10 SPPL2B RBM38 DNAH10 OFD1 FKBP8 CFAP65 SH3GLB2 AFMID EPHB3
LCN12 TEDC1 ZNF296 TMC6 OAZ1 ACOX3 ECHS1 SPMAP1 PRR5 RP11-84O12.2 SPMIP6 ASPSCR1 ATP5F1D CRELD1 GRAP DLX5 TJAP1 TM7SF2 BRF1 EMC10 C20orf96 RP11-407N8.4 OCEL1 FOLR1 ANKRD66
RNPEPL1 SLC33A2 SMIM22 RP11-1166P10.6 PIERCE1 CISD3 KRT8P28 EIF5A NOXA1 RP11-1212A22.7 TCEA3 STARD10 RANBP1 CFAP96 DYNLRB2 CFAP53 ZDHHC9 PROM2 IER2 PKN3 DCXR CITED4 SPEF1 SGSM3 ADPRS
MAPK15 PAK4 BDH1 CFAP107 HRAS KRTAP5-7 RP11-167N4.5 DNAJA3 MT-ND1 KRT8 FAM222A PPP6R1 PGA3 RRP12 LSM4 RP5-994D16.11 CFAP77 B3GALT1 SNTN FAM81B RNASEH2A CDK11B CFL1 PACRG CFAP141
TP53AIP1 VPS4A YDJC MCRIP2 LDHD PRRG2 RPL14 SARS2 TMSB10 CIMIP6 PGAP6 OGFOD3 PNPLA6 RNF208 ATP5IF1 RHPN1 LRRC71 TJP3 ZNF579 ARHGAP8 NSUN5P2 NAPSB GNAS NR1H2 RAB8A
MTG1 SPAG4 TBL3 GGA1 RP11-101E5.7 MVK THOC6 RBBP8NL PLEKHJ1 HSF1 KRT18 FOXE3 SOD1 ABRACL ADCK5 ENTPD2 EML2 ELMO3 LRRC23 HMGN5 CFAP119 EPN1 HMGB1P44 LAD1 CCDC188
